Organism: Danio rerio
Source: FishEnrichr library GO Biological Process GeneRIF
Set type: genes linked to the term through PubMed papers that mention both

Genes (12):
ccnb1, ccnb2, ccne1, cdk1, cdk2, cdkn1a, fabp1b.1, fabp2, nr1h3, pcna, stk11, wee1

Gene set: intestinal absorption (GO:0050892)
